GO term: cobalt ion transport
Species: Escherichia coli K-12
Database: Gene Ontology annotations
Description: The directed movement of cobalt (Co2+) ions into, out of or within a cell, or between cells, by means of some agent such as a transporter or pore.
Identifier: GO:0006824
Synonyms: cobalt transport
Parent terms: is a transition metal ion transport; is a monoatomic cation transmembrane transport
Aspect: biological process
Evidence codes: IDA direct assay; IEA electronic annotation; IMP mutant phenotype

Genes annotated directly (3):
- mntH (Mn(2(+)):H(+) symporter): acts upstream of or within, IMP PMID:15641799
- corA (Ni(2(+))/Co(2(+))/Mg(2(+)) transporter): acts upstream of or within, IDA PMID:16835234; IMP PMID:780341 | involved in, IEA
- zntB (Zn(2(+)):H(+) symporter): involved in, IEA
